Gene set: protein-DNA complex assembly (GO:0065004)
Species: Saccharomyces cerevisiae
Database: YeastEnrichr library GO Biological Process 2018
Set type: genes annotated to a Gene Ontology biological process

Genes (24):
BUB1, CAC2, CSE4, CSM2, DMC1, FPR3, FPR4, HHT1, HIF1, NAP1, PSY3, RAD51, RAD52, RAD55, RAD57, RLF2, SAE3, SGO1, SHU1, SHU2, SKI8, SPT16, SPT6, VPS75
